# lactosylceramide 1,3-N-acetyl-beta-D-glucosaminyltransferase activity

Organism: Mus musculus
Source: Gene Ontology annotations
Aspect: molecular function
Evidence codes: EXP inferred from experiment; IEA electronic annotation; ISO sequence orthology; ISS sequence or structural similarity

Catalysis of the reaction: a beta-D-Gal-(1->4)-beta-D-Glc-(1<->1)-Cer(d18:1(4E)) + UDP-N-acetyl-alpha-D-glucosamine = a beta-D-GlcNAc-(1->3)-beta-D-Gal-(1->4)-beta-D-Glc-(1<->1)-Cer(d18:1(4E)) + H+ + UDP.

Genes annotated directly (1):
- B3gnt5 (UDP-GlcNAc:betaGal beta-1,3-N-acetylglucosaminyltransferase 5): enables, EXP PMID:11384981; IEA; ISS; ISO

Identifier: GO:0047256
Parent terms: is a acetylglucosaminyltransferase activity
